Organism: Homo sapiens
Source: ChEA3 tissue library, lung
Content: genes co-expressed with the factor in samples of this tissue

Co-expressed genes (300):
NDUFA11, MRPL34, ATP5F1D, DGCR6L, NDUFB10, COPE, FAM174C, C19orf53, SCAND1, CCDC124, TRAPPC5, ELOF1, GADD45GIP1, METTL26, MRPL28, NUDT1, FDX2, CLPP, WDR18, ZNRD2, MRPS24, NDUFB7, NDUFA13, BABAM1, PSMA7,
TBCB, NDUFS3, PRELID1, NDUFA8, EIF3G, NCBP2AS2, CD320, NDUFB11, NOSIP, NDUFAB1, NDUFS8, WDR83OS, POLR2F, MRPL54, VKORC1, BAD, UQCR11, MICOS13, ATP5PO, DCTN3, NUBP2, EXOSC4, LSM2, C11orf98, NDUFA1,
SELENOH, DPM2, LAGE3, JOSD2, SURF2, RPL26L1, PSMB6, MYDGF, EMC6, NEDD8, TFPT, CHLSN, MRPS15, DGUOK, EEF1E1, CCDC167, AURKAIP1, PSMB1, FIBP, NHP2, PSMB3, COPS9, MRPL27, NDUFB8, SNRPC,
TP53RK, FARSA, GEMIN7, LSM4, STRA13, MRPL40, SNRNP25, MRPL21, MAD2L2, PSMD13, MRPS34, POLR2G, SNRPD2, YIF1A, SF3B5, GLRX2, TMEM126A, MRPL36, HIKESHI, UBL5, MRPL11, SIVA1, LENG1, MRPL22, RPP21,
EIF6, HIGD2A, MRPS12, SSNA1, GTF3A, NDUFA12, ATP5MC1, PRADC1, YJU2, NDUFB3, ZNF593, PSMC3, MRPL52, UQCRQ, COX5B, BUD23, PSMB2, SMIM29, MRPL41, PSMG1, LAMTOR2, HMBS, HAUS1, NR2C2AP, DNPH1,
ISCA2, RPL36AL, BUD31, COXFA4, RPS19BP1, EXOSC1, ARL2, MED10, POLD2, POP7, COX8A, LAMTOR5, UQCC4, EIF4EBP1, CYC1, MRPL57, MRPS26, FLYWCH2, POMP, CDK5, TMED1, CSNK2B, CUTA, POLE4, KRT10-AS1,
HSD17B10, TECR, RP11-345J4.5, ELOB, NDUFB6, HINT2, SDHAF3, NDUFC1, NME1, MRPS18C, NDUFC2, GALK1, SSBP1, CHCHD6, NXT1, FAU, LSM6, THYN1, ETHE1, PSMA1, MTCH2, ARL16, PTS, MRPL17, ANAPC11,
METTL5, C18ORF21, BOLA3, MRPS7, TOMM6, PFDN1, EMC4, DUSP23, DPY30, NOL7, UTP11, ROMO1, PSMA2, MRPL43, MRPL51, RNASEH2A, UQCC3, MRPL37, OTUB1, MRPS11, TRMT112, BACC1, MRPL4, MRPL58, NDUFB9,
NDUFB2, ECE2, MVB12A, CLIC1, TRAPPC4, RABEPK, DCTPP1, BANF1, ZNHIT2, EMP3, MRPL15, RFC2, TSSC4, MRPL2, PSMA5, COA3, PDE6D, PRDX2, AK6, DDX39A, LSM7, ATP5PF, AIP, CIAO2B, TMEM147,
SLIRP, HAUS7, BRMS1, MRPL18, QDPR, NUDCD2, TIMM23, DDX49, FAHD1, NAA10, AP2S1, PARK7, ALKBH7, PGLS, EXOSC5, DTYMK, NDUFB4, GRPEL1, NDUFA2, SAP18, METTL23, TMEM208, TOMM5, COX6B1, NDUFAF2,
MPV17L2, MRPS18A, PIH1D1, STYXL1, MRPS22, OCIAD2, HDDC2, DNAJC30, ECSIT, CHMP2A, COMMD5, NELFE, DRAP1, DCPS, SLC25A11, TAF9, LSM10, RPP25L, SNRPG, RFXANK, SRP14, CFAP298, TMEM216, PIGH, USE1,
POLR2L, GFUS, DHPS, ZDHHC12, KRT10, TMEM160, PSMB5, UXT, CREB3, NOP16, TMEM205, EIF3K, PDZD11, SFT2D1, APRT, PTRH1, UQCRFS1, CKLF, FAM32A, ANAPC10, PET100, MRPL55, DDX56, PSMB9, ATRAID

Transcription factor: PIN1 (peptidylprolyl cis/trans isomerase, NIMA-interacting 1)
